# CD8-positive, alpha-beta T cell activation

Organism: Bos taurus
Source: Gene Ontology annotations
Aspect: biological process
Evidence codes: IEA electronic annotation

The change in morphology and behavior of a CD8-positive, alpha-beta T cell resulting from exposure to a mitogen, cytokine, chemokine, cellular ligand, or an antigen for which it is specific.

Genes annotated directly (1):
- CLEC4A (C-type lectin domain family 4 member A): involved in, IEA

Further genes annotated to more specific terms (2):
- EOMES (eomesodermin)
- TNFSF8 (TNF superfamily member 8)

Identifier: GO:0036037
Parent terms: is a alpha-beta T cell activation
Child terms with annotated genes: CD8-positive, alpha-beta T cell differentiation (2)
